Organism: Homo sapiens
Source: Enrichr library Rummagene signatures
Set type: gene sets mined from supplementary tables of open-access papers
Resource: https://rummagene.com/

Labelled down (34):
ANGPTL2 B2M C1QA C3 CALM1 CCN1 CD40LG CDH1 CGN COL4A1 COL4A2 CSF2 DUSP18 EDN1 FGF2 FN1 GAS6 HBEGF ICAM1 IHH LAMB3 LAMC2 LRPAP1 MST1 MST1L
PROS1 SEMA4A SEMA7A SLIT2 TIMP1 TIMP2 TNFSF12 TNFSF12-TNFSF13 VIM

Set: PMC7294944-ijbsv16p2205s2.xlsx-Pairs Down In LUAD-ligand
Study: PMC7294944
